Therapeutic Target Database, clinical trial target

Drugs by highest clinical status
Phase 3: Tivanisiran

Function: Seems to mediate proton influx and may be involved in intracellular acidosis in nociceptive neurons. Involved in mediation of inflammatory pain and hyperalgesia. Sensitized by a phosphatidylinositol second messenger system activated by receptor tyrosine kinases, which involves PKC isozymes and PCL. Activation by vanilloids, like capsaicin, and temperatures higher than 42 degrees Celsius, exhibits a time- and Ca(2+)-dependent outward rectification, followed by a long-lasting refractory state. Mild extracellular acidic pH (6. 5) potentiates channel activation by noxious heat and vanilloids, whereas acidic conditions (pH <6) directly activate the channel. Can be activated by endogenous compounds, including 12-hydroperoxytetraenoic acid and bradykinin. Acts as ionotropic endocannabinoid receptor with central neuromodulatory effects. Triggers a form of long-term depression (TRPV1-LTD) mediated by the endocannabinoid anandamine in the hippocampus and nucleus accumbens by affecting AMPA receptors endocytosis. Ligand-activated non-selective calcium permeant cation channel involved in detection of noxious chemical and thermal stimuli.
Class: mRNA target
Synonyms: Vanilloid receptor 1 (mRNA); VR1 (mRNA); TrpV1 (mRNA); Transient receptor potential cation channel subfamily V member 1 (mRNA); Osm-9-like TRP channel 1 (mRNA); OTRPC1 (mRNA); Capsaicin receptor (mRNA)
Gene: TRPV1
Target: TRPV1 messenger RNA (TRPV1 mRNA)
